# Polymicrogyria and Schizencephaly

Organism: Homo sapiens
Source: PanelApp Australia gene panels (green: diagnostic grade; amber: borderline; red: low evidence)

This panel was developed and used by the Australian Genomics Brain Malformations Flagship. It is maintained by VCGS. Please consider the broader 'Malformations of cortical development' superpanel, particularly in the presence of complex or atypical imaging findings.

Genes on the panel (89):
- PEX12 (peroxisomal biogenesis factor 12): amber, (biallelic; Peroxisome biogenesis disorder 3A (Zellweger)	(MIM#614859)) PMID:21031596
- COL3A1 (collagen type III alpha 1 chain): green, (both monoallelic and biallelic; Polymicrogyria with or without vascular-type ehlers-danlos syndrome, MIM # 618343; Ehlers-Danlos syndrome, vascular type, MIM# 130050) PMID:28742248 PMID:19455184
- SCN3A (sodium voltage-gated channel alpha subunit 3): green, (monoallelic; Polymicrogyria; epileptic encephalopathy) PMID:30146301 PMID:29740860
- BICD2 (BICD cargo adaptor 2): green, (monoallelic; Spinal muscular atrophy, lower extremity-predominant, 2B. MIM: 618291) PMID:28635954 PMID:32057122
- PEX19 (peroxisomal biogenesis factor 19): amber, (biallelic; Peroxisome biogenesis disorder 12A (Zellweger) MIM#614886) PMID:21031596
- PIK3R2 (phosphoinositide-3-kinase regulatory subunit 2): green, (unknown)
- KIF5C (kinesin family member 5C): green, (monoallelic; Cortical dysplasia, complex, with other brain malformations 2, MIM# 615282) PMID:23603762 PMID:23033978
- TCP1 (t-complex 1): green, (monoallelic; Intellectual developmental disorder with polymicrogyria and seizures, MIM# 621021) PMID:39480921
- FIG4 (FIG4 phosphoinositide 5-phosphatase): amber, (biallelic; Polymicrogyria with epilepsy MIM# 612691) PMID:18758830 PMID:24598713
- TUBA8 (tubulin alpha 8): red, (biallelic; Cortical dysplasia, complex, with other brain malformations 8, MIM# 613180) PMID:19896110 PMID:31481326
- EML1 (EMAP like 1): green, (biallelic; Band heterotopia (MIM# 600348)) PMID:31710781
- RAC1 (Rac family small GTPase 1): green, (monoallelic; Intellectual developmental disorder, autosomal dominant 48 MIM#617751) PMID:35139179
- RAB3GAP2 (RAB3 GTPase activating non-catalytic protein subunit 2): green, (biallelic; Warburg micro syndrome 2 614225) PMID:23420520 PMID:20967465
- RAB18 (RAB18, member RAS oncogene family): green, (biallelic; Warburg micro syndrome 3, MIM# 614222) PMID:21473985 PMID:23420520
- CEP83 (centrosomal protein 83): red, (biallelic; Nephronophthisis 18, MIM# 615862) PMID:39219159
- L1CAM (L1 cell adhesion molecule): amber, (x-linked; L1CAM-related disease) PMID:9926316 PMID:27066571
- DAG1 (dystroglycan 1): red, (biallelic; Muscular dystrophy-dystroglycanopathy (congenital with brain and eye anomalies), type A, 9 (MIM#616538)) PMID:24052401
- NFIA (nuclear factor I A): green, (monoallelic; Brain malformations with or without urinary tract defects, MIM#613735) PMID:27081522 PMID:28452798
- TMEM216 (transmembrane protein 216): red, (biallelic; Joubert syndrome 2 (MIM#608091)) PMID:20512146
- SNAP29 (synaptosome associated protein 29): green, (biallelic; Cerebral dysgenesis, neuropathy, ichthyosis, and palmoplantar keratoderma syndrome (MIM#609528)) PMID:29051910 PMID:21073448
- ADGRG1 (adhesion G protein-coupled receptor G1): green, (biallelic; Polymicrogyria, bilateral frontoparietal, MIM#606854) PMID:16240336
- KIFBP (kinesin family binding protein): green, (biallelic; Goldberg-Shprintzen megacolon syndrome MIM#609460) PMID:23427148 PMID:15883926
- SIX3 (SIX homeobox 3): red, (monoallelic) PMID:20157829
- CSMD1 (CUB and Sushi multiple domains 1): green, (biallelic; complex neurodevelopmental disorder MONDO:0100038)
- CCND2 (cyclin D2): green, (monoallelic; Megalencephaly-polymicrogyria-polydactyly-hydrocephalus syndrome 3 MIM#615938) PMID:24705253
- EMX2 (empty spiracles homeobox 2): red, (monoallelic; Schizencephaly MIM# 269160) PMID:8528262 PMID:9359037
- GRIN1 (glutamate ionotropic receptor NMDA type subunit 1): green, (monoallelic; Neurodevelopmental disorder with or without hyperkinetic movements and seizures, autosomal dominant, MIM#	614254) PMID:29365063
- TMEM161B (transmembrane protein 161B): green, (biallelic; Neurodevelopmental disorder, MONDO:0700092, TMEM161B-related) PMID:37486637 PMID:36669109
- PAX6 (paired box 6): amber, (monoallelic; ?Coloboma of optic nerve MIM# 120430; ?Coloboma, ocular MIM# 120200) PMID:12731001
- OCLN (occludin): green, (unknown)
- PEX2 (peroxisomal biogenesis factor 2): amber, (biallelic; Peroxisome biogenesis disorder 5A (Zellweger) MIM#614866) PMID:21031596
- PEX14 (peroxisomal biogenesis factor 14): amber, (biallelic; Peroxisome biogenesis disorder 8A (Zellweger) MIM#614876) PMID:21031596 PMID:18285423
- TUBA1A (tubulin alpha 1a): green, (unknown)
- MED25 (mediator complex subunit 25): amber, (biallelic; Basel-Vanagait-Smirin-Yosef syndrome, MIM# 616449) PMID:32324310 PMID:32816121
- TUBB (tubulin beta class I): green, (unknown)
- DYNC1H1 (dynein cytoplasmic 1 heavy chain 1): green, (unknown)
- AHI1 (Abelson helper integration site 1): amber, (biallelic; Joubert syndrome 3, MIM# 608629) PMID:15467982
- COL4A2 (collagen type IV alpha 2 chain): amber, (monoallelic; Brain small vessel disease 2, MIM#614483) PMID:30315939
- ARX (aristaless related homeobox): green, (unknown)
- COL18A1 (collagen type XVIII alpha 1 chain): green, (biallelic; Knobloch syndrome, type 1 MIM# 267750) PMID:25456301 PMID:19160445
- MAN2C1 (mannosidase alpha class 2C member 1): green, (biallelic; Congenital disorder of deglycosylation 2, MIM# 619775) PMID:35045343
- ATP1A2 (ATPase Na+/K+ transporting subunit alpha 2): green, (both monoallelic and biallelic; Fetal akinesia, respiratory insufficiency, microcephaly, polymicrogyria, and dysmorphic facies, MIM# 619602; Developmental and epileptic encephalopathy 98	, MIM) PMID:31608932 PMID:33880529
- NSDHL (NAD(P) dependent 3-beta-hydroxysteroid dehydrogenase NSDHL): amber, (x-linked; CK syndrome 300831) PMID:19377476 PMID:19842190
- EOMES (eomesodermin): red, (biallelic; Microcephaly, MONDO:0001149, EOMES-related) PMID:17353897
- SRD5A3 (steroid 5 alpha-reductase 3): red, (biallelic; Congenital disorder of glycosylation, type Iq (MIM#612379)) PMID:18271001 PMID:20637498
- MCF2 (MCF.2 cell line derived transforming sequence): red, (x-linked; Perisylvian polymicrogyria) PMID:31846234
- PEX13 (peroxisomal biogenesis factor 13): amber, (biallelic; Peroxisome biogenesis disorder 11A (Zellweger)	(MIM#614883)) PMID:21031596 PMID:19449432
- PEX6 (peroxisomal biogenesis factor 6): green, (biallelic; Peroxisome biogenesis disorder 4A (Zellweger) (MIM#614862)) PMID:21031596 PMID:9877282
- AKT3 (AKT serine/threonine kinase 3): green, (monoallelic; Megalencephaly-polymicrogyria-polydactyly-hydrocephalus syndrome 2 (MIM#615937)) PMID:28969385
- GRIN2B (glutamate ionotropic receptor NMDA type subunit 2B): green, (monoallelic; GRIN2B-related complex neurodevelopmental disorder MONDO:0700350; Developmental and epileptic encephalopathy 27 MIM#616139) PMID:28377535
- GPSM2 (G protein signaling modulator 2): green, (biallelic; Chudley-McCullough syndrome MIM#604213) PMID:22578326
- INTS8 (integrator complex subunit 8): red, (biallelic; Neurodevelopmental disorder with cerebellar hypoplasia and spasticity, MIM# 618572) PMID:28542170
- LAMC3 (laminin subunit gamma 3): green, (biallelic; Cortical malformations, occipital, MIM#614115) PMID:21572413 PMID:34354730
- ATP1A3 (ATPase Na+/K+ transporting subunit alpha 3): green, (monoallelic; ATP1A3-associated neurological disorder, MONDO:0700002)
- RAB3GAP1 (RAB3 GTPase activating protein catalytic subunit 1): green, (biallelic; Warburg micro syndrome 1, MIM# 600118) PMID:23420520
- PEX11B (peroxisomal biogenesis factor 11 beta): red, (biallelic; ?Peroxisome biogenesis disorder 14B	(MIM#614920)) PMID:22581968
- PTEN (phosphatase and tensin homolog): green, (monoallelic; Macrocephaly/autism syndrome, MIM# 605309) PMID:32959437
- NDE1 (nudE neurodevelopment protein 1): green, (unknown)
- TUBB2B (tubulin beta 2B class IIb): green, (unknown)
- PIK3CA (phosphatidylinositol-4,5-bisphosphate 3-kinase catalytic subunit alpha): green, (unknown)
- TUBB3 (tubulin beta 3 class III): green, (monoallelic; Cortical dysplasia, complex, with other brain malformations 1, MIM# 614039) PMID:20829227 PMID:25059107
- MAST1 (microtubule associated serine/threonine kinase 1): green, (monoallelic; Mega-corpus-callosum syndrome with cerebellar hypoplasia and cortical malformations, MIM# 618273) PMID:32818970 PMID:30449657
- COL4A1 (collagen type IV alpha 1 chain): green, (monoallelic; 1. Angiopathy, hereditary, with nephropathy, aneurysms, and muscle cramps, 611773 AD; 2. Brain small vessel disease with or without ocular anomalies, 175780, AD) PMID:23065703 PMID:31719132
- PEX10 (peroxisomal biogenesis factor 10): amber, (biallelic; Peroxisome biogenesis disorder 6A (Zellweger)	(MIM#614870)) PMID:21031596
- SMO (smoothened, frizzled class receptor): amber, (monoallelic; Curry-Jones syndrome, somatic mosaic MIM#601707) PMID:27236920 PMID:24859340
- WDR62 (WD repeat domain 62): green, (biallelic; Microcephaly 2, primary, autosomal recessive, with or without cortical malformations, MIM# 604317; MONDO:0011435) PMID:20890279 PMID:20729831
- ASTN1 (astrotactin 1): green, (biallelic; Neurodevelopmental disorder (MONDO:0700092), ASTN1-related) PMID:29706646 PMID:41544630
- MAPK8IP3 (mitogen-activated protein kinase 8 interacting protein 3): green, (monoallelic; Neurodevelopmental disorder with or without variable brain abnormalities OMIM# 605431) PMID:30612693
- PI4KA (phosphatidylinositol 4-kinase alpha): amber, (biallelic; Polymicrogyria, perisylvian, with cerebellar hypoplasia and arthrogryposis, MIM# 616531) PMID:25855803 PMID:34415322
- RTTN (rotatin): green, (unknown)
- ENO1 (enolase 1): red, (monoallelic; Polymicrogyria, MONDO:0000087, ENO1-related) PMID:32488097
- SHMT2 (serine hydroxymethyltransferase 2): green, (biallelic; Neurodevelopmental disorder with cardiomyopathy, spasticity, and brain abnormalities (NEDCASB), MIM#619121; Congenital microcephaly) PMID:33015733
- RAC3 (Rac family small GTPase 3): green, (monoallelic; Neurodevelopmental disorder with structural brain anomalies and dysmorphic facies, MIM#618577) PMID:35851598
- PEX26 (peroxisomal biogenesis factor 26): amber, (biallelic; Peroxisome biogenesis disorder 7A (Zellweger) MIM#614872) PMID:21031596
- DEPDC5 (DEP domain containing 5, GATOR1 subcomplex subunit): green, (biallelic; Neurodevelopmental disorder, DEPDC5-related, MONDO:0700092) PMID:32848577
- CRNKL1 (crooked neck pre-mRNA splicing factor 1): green, (monoallelic; Microcephaly, progressive, with simplified gyral pattern and cerebellar hypoplasia, MIM# 621436) PMID:40857589
- NHEJ1 (non-homologous end joining factor 1): amber, (unknown; Severe combined immunodeficiency with microcephaly, growth retardation, and sensitivity to ionizing radiation (MIM# 611291)) PMID:17191205
- TMX2 (thioredoxin related transmembrane protein 2): green, (biallelic; Neurodevelopmental disorder with microcephaly, cortical malformations, and spasticity MIM#618730) PMID:31735293 PMID:31586943
- KIF26A (kinesin family member 26A): green, (biallelic; Cortical dysplasia, complex, with other brain malformations 11, MIM# 620156)
- PEX5 (peroxisomal biogenesis factor 5): amber, (biallelic; Peroxisome biogenesis disorder 2A (Zellweger) (MIM#214110)) PMID:21031596
- PEX16 (peroxisomal biogenesis factor 16): amber, (biallelic; Peroxisome biogenesis disorder 8A (Zellweger) MIM#614876) PMID:21031596
- SHH (sonic hedgehog signaling molecule): red, (monoallelic; Schizencephaly (MIM#269160)) PMID:19533790
- NEDD4L (NEDD4 like E3 ubiquitin protein ligase): green, (monoallelic; Periventricular nodular heterotopia 7, MIM#	617201; polymicrogyria) PMID:27694961 PMID:28515470
- MFN2 (mitofusin 2): amber, (biallelic; Mitochondrial disease, MONDO:0044970, MFN2-related)
- MAP1B (microtubule associated protein 1B): green, (monoallelic; Intellectual disability; seizures) PMID:31317654 PMID:30150678
- PEX3 (peroxisomal biogenesis factor 3): amber, (biallelic; Peroxisome biogenesis disorder 10A (Zellweger)	614882) PMID:21031596
- SRPX2 (sushi repeat containing protein X-linked 2): red, (x-linked; Rolandic epilepsy, mental retardation, and speech dyspraxia, MIM# 300643) PMID:16497722 PMID:23933820
- HSD17B4 (hydroxysteroid 17-beta dehydrogenase 4): green, (biallelic; D-bifunctional protein deficiency - MIM#261515) PMID:27790638 PMID:32904102
- PEX1 (peroxisomal biogenesis factor 1): green, (biallelic; Peroxisome biogenesis disorder 1A (Zellweger)	(MIM#214100)) PMID:21031596

Parent terms: is a Neurology and neurodevelopmental disorders
